Organism: Mus musculus
Source: Enrichr library KOMP2 Mouse Phenotypes 2022
Set type: genes associated with a phenotype
Resource: https://www.mousephenotype.org/

Genes (135):
- Abhd16a (abhydrolase domain containing 16A)
- Acadvl (acyl-Coenzyme A dehydrogenase, very long chain)
- Adamtsl5 (ADAMTS-like 5)
- Adgrb2 (adhesion G protein-coupled receptor B2)
- Adra2a (adrenergic receptor, alpha 2a)
- Akr1d1 (aldo-keto reductase family 1, member D1)
- Alg2 (ALG2 alpha-1,3/1,6-mannosyltransferase)
- Ap1s2 (adaptor-related protein complex 1, sigma 2 subunit)
- Arid1b (AT-rich interaction domain 1B)
- Arpc5l (actin related protein 2/3 complex, subunit 5-like)
- Atp13a3 (ATPase type 13A3)
- Atp8b1 (ATPase, class I, type 8B, member 1)
- Atrip (ATR interacting protein)
- Baz2a (bromodomain adjacent to zinc finger domain, 2A)
- Bhlhe40 (basic helix-loop-helix family, member e40)
- Cacna1b (calcium channel, voltage-dependent, N type, alpha 1B subunit)
- Camk1 (calcium/calmodulin-dependent protein kinase I)
- Cast (calpastatin)
- Cbx6 (chromobox 6)
- Ccdc88b (coiled-coil domain containing 88B)
- Ccl25 (C-C motif chemokine ligand 25)
- Cdh23 (cadherin related 23 (otocadherin))
- Chp2 (calcineurin-like EF hand protein 2)
- Clu (clusterin)
- Clvs1 (clavesin 1)
- Coq8b (coenzyme Q8B)
- Creg2 (cellular repressor of E1A-stimulated genes 2)
- Cry1 (cryptochrome circadian regulator 1)
- Ctps2 (cytidine 5'-triphosphate synthase 2)
- Cxcl9 (C-X-C motif chemokine ligand 9)
- Cyb561 (cytochrome b-561)
- Dcun1d3 (defective in cullin neddylation 1 domain containing 3)
- Dgkd (diacylglycerol kinase, delta)
- Dlgap4 (DLG associated protein 4)
- Elmo1 (engulfment and cell motility 1)
- Emc10 (ER membrane protein complex subunit 10)
- Eml1 (echinoderm microtubule associated protein like 1)
- Evi5 (ecotropic viral integration site 5)
- Exoc3 (exocyst complex component 3)
- Fbxo2 (F-box protein 2)
- Fstl1 (follistatin-like 1)
- Gabra2 (gamma-aminobutyric acid type A receptor subunit alpha 2)
- Ghrh (growth hormone releasing hormone)
- Gkn2 (gastrokine 2)
- Gnao1 (guanine nucleotide binding protein, alpha O)
- Gpc4 (glypican 4)
- Gramd1c (GRAM domain containing 1C)
- Gtpbp10 (GTP-binding protein 10 (putative))
- Hecw1 (HECT, C2 and WW domain containing E3 ubiquitin protein ligase 1)
- Hibadh (3-hydroxyisobutyrate dehydrogenase)
- Htr7 (5-hydroxytryptamine (serotonin) receptor 7)
- Il1a (interleukin 1 alpha)
- Irf8 (interferon regulatory factor 8)
- Irx3 (Iroquois related homeobox 3)
- Itch (itchy, E3 ubiquitin protein ligase)
- Itga11 (integrin alpha 11)
- Jade2 (jade family PHD finger 2)
- Jam3 (junction adhesion molecule 3)
- Jmjd4 (jumonji domain containing 4)
- Jup (junction plakoglobin)
- Kcnj11 (potassium inwardly rectifying channel, subfamily J, member 11)
- Kif21a (kinesin family member 21A)
- Klhl32 (kelch-like 32)
- Macir (macrophage immunometabolism regulator)
- Map3k1 (mitogen-activated protein kinase kinase kinase 1)
- Mapk15 (mitogen-activated protein kinase 15)
- Mars2 (methionine-tRNA synthetase 2 (mitochondrial))
- Mep1a (meprin 1 alpha)
- Mkrn3 (makorin, ring finger protein, 3)
- Mon1a (MON1 homolog A, secretory traffciking associated)
- Mpz (myelin protein zero)
- Msi2 (musashi RNA-binding protein 2)
- Nadk2 (NAD kinase 2, mitochondrial)
- Ncoa1 (nuclear receptor coactivator 1)
- Ndrg1 (N-myc downstream regulated gene 1)
- Nfatc4 (nuclear factor of activated T cells, cytoplasmic, calcineurin dependent 4)
- Nobox (NOBOX oogenesis homeobox)
- Nos3 (nitric oxide synthase 3, endothelial cell)
- Nrxn1 (neurexin I)
- Nt5dc3 (5'-nucleotidase domain containing 3)
- P2ry14 (purinergic receptor P2Y, G-protein coupled, 14)
- Paox (polyamine oxidase (exo-N4-amino))
- Patl1 (protein associated with topoisomerase II homolog 1 (yeast))
- Pigc (phosphatidylinositol glycan anchor biosynthesis, class C)
- Pkd2l2 (polycystic kidney disease 2-like 2)
- Pkn1 (protein kinase N1)
- Pkn3 (protein kinase N3)
- Poc1a (POC1 centriolar protein A)
- Ppm1a (protein phosphatase 1A, magnesium dependent, alpha isoform)
- Prag1 (PEAK1 related kinase activating pseudokinase 1)
- Prkaa2 (protein kinase, AMP-activated, alpha 2 catalytic subunit)
- Prkab1 (protein kinase, AMP-activated, beta 1 non-catalytic subunit)
- Qsox1 (quiescin Q6 sulfhydryl oxidase 1)
- Rab43 (RAB43, member RAS oncogene family)
- Rapgef4 (Rap guanine nucleotide exchange factor (GEF) 4)
- Rbm6 (RNA binding motif protein 6)
- Rbp1 (retinol binding protein 1, cellular)
- Rexo2 (RNA exonuclease 2)
- Rfx7 (regulatory factor X, 7)
- Rgs2 (regulator of G-protein signaling 2)
- Rnf10 (ring finger protein 10)
- Rnf133 (ring finger protein 133)
- Rras (RAS oncogene related)
- Rrp8 (ribosomal RNA processing 8)
- Scamp2 (secretory carrier membrane protein 2)
- Cd36 (CD36 molecule)
- Sec31a (SEC31 homolog A, COPII coat complex component)
- Setd4 (SET domain containing 4)
- Sp5 (trans-acting transcription factor 5)
- Sfxn5 (sideroflexin 5)
- Slc24a5 (solute carrier family 24, member 5)
- Slc6a6 (solute carrier family 6 (neurotransmitter transporter, taurine), member 6)
- Spata7 (spermatogenesis associated 7)
- Spock1 (sparc/osteonectin, cwcv and kazal-like domains proteoglycan 1)
- Spry4 (sprouty RTK signaling antagonist 4)
- Sptssb (serine palmitoyltransferase, small subunit B)
- Srp9 (signal recognition particle 9)
- Stox2 (storkhead box 2)
- Tafa2 (TAFA chemokine like family member 2)
- Tcerg1l (transcription elongation regulator 1-like)
- Tenm4 (teneurin transmembrane protein 4)
- Tmem260 (transmembrane protein 260)
- Tmtc4 (transmembrane and tetratricopeptide repeat containing 4)
- Tnni2 (troponin I, skeletal, fast 2)
- Trim39 (tripartite motif-containing 39)
- Trim55 (tripartite motif-containing 55)
- Trps1 (transcriptional repressor GATA binding 1)
- Tspan13 (tetraspanin 13)
- Tubb4a (tubulin, beta 4A class IVA)
- Tulp3 (TUB like protein 3)
- Usp15 (ubiquitin specific peptidase 15)
- Vegfb (vascular endothelial growth factor B)
- Vti1a (vesicle transport through interaction with t-SNAREs 1A)
- Wdtc1 (WD and tetratricopeptide repeats 1)
- Wwp1 (WW domain containing E3 ubiquitin protein ligase 1)

Set: Decreased Fasting Circulating Glucose Level (MP:0013278)
